Transcription factor: ZNF214 (zinc finger protein 214)
Species: Homo sapiens
Database: ChEA3 tissue library, all tissues
Content: genes co-expressed with the factor in samples of this tissue

Co-expressed genes (300):
OR52T1P, RP11-231E6.3, ZNF606, ST6GALNAC3, IL17RD, ZNF530, ZNF440, RANP4, RP11-697N18.2, CAMK1G, TSPAN6, SRP9, CNN3, ZNF804A, RP11-365D9.1, RP11-153M3.1, ZNF772, ZIC3, AC005154.8, SLIT2, DPY19L3, ZNF879, ZNF260, FZD3, OLFM5P,
DOCK1, KLF3, AC243734.1, DPYD, CYP39A1, RPL18P10, ADD2, ZNF473, QRFP, NUP54, SUCLA2P3, VN1R83P, MN1, RNF133, ZNF84, ZNF804B, RP11-641C17.4, ENO4, TMEM167A, PCDHB2, TRDMT1, TRBV26OR9-2, PLEKHG1, SNRPGP9, OR51B8P,
NREP, PTBP2, TLE4, RP11-1G11.2, RP11-49K24.5, RPL35P6, ZC4H2, ZNF287, RPGRIP1L, GULP1, ZNF385B, ZNF486, BMPR1A, MDH1B, MLLT11, SOX11, RP11-430H12.2, RP1-149A16.16, MKRN3, RP11-1070A24.1, SP8, CCDC90B, TCEAL7, RAB28P5, TOX3,
CDH2, RP11-472F14.4, ZNF442, NME9, TAS2R5, SERTAD4BP, DNAH6, WSB1, HNRNPK, CCNJ, IQUB, ZSCAN2, ARRDC3, AC006116.22, RP11-170N16.2, HSPE1P9, RP11-173A8.2, SLC16A6P1, SCNN1G, RP11-215A19.2, BMS1P13, USP9YP14, RP11-759F5.1, RWDD3, RP11-460N20.7,
FOCAD, SHROOM3, NAALAD2, LINC02210, TMSB15A, EXOC5, PGK1, PTPRG, IFT57, TUBA1A, ZFP62, AC006994.1, POLB, ANK2, OTX2, RP13-1056D16.2, SPRY1, HSPE1P27, HMGXB4, EEF1A1P32, ZDHHC21, DCDC1, AC213203.1, UNC5D, ZNF610,
ALG6, SERAC1, ROBO2, RP11-686D22.3, RP11-111F5.5, CTC-507E2.2, ZNF423, BOC, RP11-885B4.2, KLHL32, TMEM254, ARMC9, DLK1, SYNE2, CBX5, TAF7, ZFHX4, MORF4L1, GDAP1, ADAM3B, SSBP2, UBE2E3, NLGN4Y, BDH2, ZNF569,
CFAP96, RP11-231N9.1, RP11-126D17.1, HNRNPDL, PLEKHA5, ZNF195, TCTN1, RP5-935K16.2, HSPE1P11, UFSP2, RUNDC3B, TPGS2, ZNF663P, TP53BP1, PPP1R9A, TDRD15, PLCH1, ING4, BBS4, SRMP2, ZMYM2, ARLN, GRPEL2, CFAP91, DPYSL5,
CSRNP3, GSTA4, MTRNR2L12, PCDHGB4, PCDHB18P, RP11-93K22.1, UBA6, PIGFP2, WDR27, DARS1, FBXO16, TAS2R6P, RP11-356I18.1, ABI2, ZNF177, HYDIN, DBR1, RCN2, RNF2, KLHL7, ATXN10, DPYSL2, SNRK, SRGAP3, TMEM232,
CDKL2, ZNF233, VCF2, CC2D2A, TMEM67, CTD-2537I9.19, FIGN, TCTN2, TPM3P1, UBXN2A, PHIP, DHTKD1, EIF4A1P11, RP4-591B8.2, YWHAQ, ASMT, EIF3EP1, ARMC3, SH3BGRL, RCHY1, TULP3, SLC16A14, NUDT21, HNRNPA1, PAIP1,
GUSBP9, VEZT, THAP12P9, ZNF426, NEMF, ZNF613, CDO1, RPL31P58, ZFAND6, CADM2, OSTCP8, ACTR8, USP17L7, NLGN3, MARCHF6, NUDT10, RBMX, TBC1D25, ZNF559, RP11-106E7.1, TBCK, RNF182, FNDC7, SRY, SUMO2,
ZNF253, ZNF204P, UBE2Q2, RFX3, EIF1B, FAM13C, MYO6, TIA1, PRDX2P1, CTD-2010I16.1, NIPSNAP2, ANKRD54, DLX6, ZNF665, KSR2, STK33, WNK3, LRRC4, RP11-11M20.2, ZNF573, ZPBP2, ZNF615, MBIP, TBC1D19, GNB4,
HDAC2, NKAIN2, ADH5, TSG101, EPHA6, HSDL1, HSPA8P19, PUM1, MNS1, TEX56P, ZNF292, DHX40, ZNF235, OR2A1, CNBD1, NPFFR2, ZNF521, ZNF138, SRP14, POLI, ELAC1, FBN3, WASF1, CDKL3, CATSPERD
